# FROVATRIPTAN

Organism: Homo sapiens
Source: Probes & Drugs

Targets (9):
- DRD2 (dopamine receptor D2): biochemical pActivity 6.16
- DRD4 (dopamine receptor D4): biochemical pActivity 6.04
- HTR1A (5-hydroxytryptamine receptor 1A): agonist; biochemical pActivity 7.22
- HTR1B (5-hydroxytryptamine receptor 1B): agonist; biochemical pActivity 7.99; drug target
- HTR1D (5-hydroxytryptamine receptor 1D): agonist; biochemical pActivity 8.36
- HTR1E (5-hydroxytryptamine receptor 1E): biochemical pActivity 6.51
- HTR7 (5-hydroxytryptamine receptor 7): biochemical pActivity 7.44
- OPRM1 (opioid receptor mu 1): biochemical pActivity 6.73
- TMEM97 (transmembrane protein 97): biochemical pActivity 5.49
